Organism: Macaca mulatta
Source: Gene Ontology annotations
Aspect: biological process
Evidence codes: IBA biological aspect of ancestor; IEA electronic annotation

Genes annotated directly (3):
- ALKBH2 (alkB homolog 2, alpha-ketoglutarate dependent dioxygenase): involved in, IBA; IEA
- FTO (FTO alpha-ketoglutarate dependent dioxygenase): involved in, IEA; IBA
- USP30 (ubiquitin specific peptidase 30): involved in, IBA

Genes annotated directly: involved in, IEA (5):
- USP9X (ubiquitin specific peptidase 9 X-linked)
- ASCC3 (activating signal cointegrator 1 complex subunit 3)
- ALKBH3 (alkB homolog 3, alpha-ketoglutarate dependent dioxygenase)
- USP7 (ubiquitin specific peptidase 7)
- OTUD4 (OTU deubiquitinase 4)

GO term: DNA alkylation repair
The repair of alkylation damage in DNA, e.g. the removal of a non-physiological alkyl group from a nucleobase. This is usually mediated by DNA alkyltransferases.
Identifier: GO:0006307
Parent terms: is a DNA repair
